# trunk vasculature

Organism: Danio rerio
Source: FishEnrichr library Phenotype GeneRIF
Set type: genes linked to the term through PubMed papers that mention both

Genes (12):
- cemip2 (cell migration inducing hyaluronidase 2)
- fbxw7 (F-box and WD repeat domain containing 7)
- flt1 (fms related receptor tyrosine kinase 1)
- kdrl (kinase insert domain receptor like)
- mir10a (microRNA 10a)
- mir126a (microRNA 126a)
- rnf213a (ring finger protein 213a)
- shc1 (SHC (Src homology 2 domain containing) transforming protein 1)
- svep1 (sushi, von Willebrand factor type A, EGF and pentraxin domain containing 1)
- vegfaa (vascular endothelial growth factor Aa)
- vegfd (vascular endothelial growth factor D)
- znf408 (zinc finger protein 408)
